Organism: Mus musculus
Source: singleCellBase
Tissue: Brain

Markers, PMID 31043743 (1):
- Olig3 (oligodendrocyte transcription factor 3)

Markers, PMID 31043743 (1):
- Olig3 (oligodendrocyte transcription factor 3)

Markers, PMID 30872278 (3):
- Spc25 (SPC25, NDC80 kinetochore complex component, homolog (S. cerevisiae))
- Rrm2 (ribonucleotide reductase M2)
- Hmgb2 (high mobility group box 2)

Markers, PMID 30872278 (3):
- Ptn (pleiotrophin)
- Rspo1 (R-spondin 1)
- Id3 (inhibitor of DNA binding 3)

Markers, PMID 32650816 (1):
Mki67

Markers, PMID 31341285 (1):
Ptf1a

Markers, PMID 31341285 (1):
Lhx5

Markers, PMID 31043743 (1):
Fabp7

Markers, PMID 31043743 (1):
Fabp7

Markers, PMID 30872278 (1):
Neurog1

Markers, PMID 32783944 (4):
Sstr1, Neurod1, Gadd45g, Eomes

Markers, PMID 30872278 (2):
- Gadd45g (growth arrest and DNA-damage-inducible 45 gamma)
- Hes6 (hairy and enhancer of split 6)

Markers, PMID 30872278 (37):
Cpe, Nrarp, Fgfbp3, Tal2, Fam181a, Fabp7, Nell2, Ednrb, Pax3, Acss1, Ptx3, Sox9, Meis1, Rgma, Fgfr3, Lxn, Epha3, Hes5, Irx3, Ttyh1, Vim, Lmo1, Pgpep1, Ephb1, Tcf7l2,
U, Slc25a5, Dlk1, Irx5, Adora2b, Ppp1r1a, Sall3, Pmp22, Vcam1, Wnt7b, Cdh4, E130114P18Rik

Markers, PMID 32130906 (2):
Ascl1, Dlx2

Markers, PMID 31341285 (1):
- Hes5 (hes family bHLH transcription factor 5)

Markers, PMID 30735127 (2):
- Hes1 (hes family bHLH transcription factor 1)
- Hex5

Markers, PMID 31043743 (1):
Ptf1a

Markers, PMID 31043743 (1):
- Ptf1a (pancreas specific transcription factor, 1a)

Cell type: Progenitor cells, Brain
Subtypes: Brainstem progenitors; Caudal thalamic intemediate progenitor; Caudal thalamic neural progenitor; Cerebellar interneuron progenitor; Gaba progenitors 1; Gaba progenitors 2; Gliogenic progenitors; Intermediate progenitors; Newly committed progenitors; P2 progenitors; Vz neural progenitor cells (npcs)
Papers: Childhood cerebellar tumours mirror conserved fetal transcriptional programs | Defining developmental diversification of diencephalon neurons through single cell gene expression profiling | DISC:a highly scalable and accurate inference of gene expression and structure for single-cell transcriptomes using semi-supervised deep learning | Resolving medulloblastoma cellular architecture by single-cell genomics | Single-Cell Profiling Shows Murine Forebrain Neural Stem Cells Reacquire a Developmental State when Activated for Adult Neurogenesis
